COV318
Homo sapiens, Harmonizome dataset CCLE Cell Line Gene Mutation Profiles

cell line derived from ovary (Cancer Cell Line Encyclopedia)

Set type: cell line
Association: gene-cell line associations by mutation of gene in cell line
Measurement: gene mutation by hybrid capture sequencing

Genes (84):
AAK1, ADAM17, ADAM28, ADGRG4, AKAP12, AKAP9, ALPK2, ATP13A5, CARD10, CDK11B, CEP43, CHD9, CLTCL1, CREB3L2, CXCL12, CYLD, DACH1, DEK, EML4, ERC1, ETV1, FLI1, FLT1, FMN2, FN1,
GLI3, GRIA3, HDAC2, HIF1A, HNF1A, IGFBP5, ILK, ISG15, KLK7, LMNA, LMTK1, MAF, MAML3, MAP2K1, MAP3K1, MAP3K10, MAP3K14, MLLT6, MSH6, MYH9, NCAM1, NFIA, NFKB1, NPM1, NPR1,
NR1H2, NUP214, PAX3, PCNA, PDE4DIP, PGGT1B, PIK3C2G, PIK3CB, PIP4K2B, PLCB2, PMS1, PPP3R2, PRKDC, PTCH1, PXK, RAPGEF2, RECQL4, ROBO2, SCD5, SP140, STK25, STK31, TEC, TGFB2, TLK1,
TP53, TP63, TRPM8, TRPS1, TYK2, UNC13C, VEGFC, WNK2, ZNF608
